Organism: Danio rerio
Source: Gene Ontology annotations
Aspect: biological process
Evidence codes: IBA biological aspect of ancestor

Genes annotated directly: involved in, IBA (7):
- adra1aa (adrenoceptor alpha 1Aa)
- adra1ab (adrenoceptor alpha 1Ab)
- adra1d (adrenoceptor alpha 1D)
- adra2a (adrenoceptor alpha 2A)
- adrb3a (adrenoceptor beta 3a)
- drd5b
- drd7 (dopamine receptor D7)

GO term: adenylate cyclase-activating adrenergic receptor signaling pathway
An adenylate cyclase-activating G protein-coupled receptor signaling pathway initiated by a ligand binding to an adrenergic receptor on the surface of the target cell, and ending with the regulation of a downstream cellular process.
Identifier: GO:0071880
Synonyms: activation of adenylate cyclase activity by adrenergic receptor signalling pathway; adrenergic receptor, adenylate cyclase activating pathway; adrenergic receptor, adenylyl cyclase activating pathway
Parent terms: is a adenylate cyclase-activating G protein-coupled receptor signaling pathway; is a adrenergic receptor signaling pathway
